# Human papillomavirus 141 regulatory protein (gene: E2)

Organism: Homo sapiens
Source: Enrichr library Virus-Host PPI P-HIPSTer 2020
Set type: human proteins that interact, or are predicted to interact, with a virus or viral protein
Resource: http://phipster.org/

Genes (35):
APP, ARHGEF4, ATM, BAG3, BRCA1, BRDT, CD8A, CDK2, CSNK2A1, CTNNB1, DIAPH1, EP300, EVL, EZR, FASLG, FN1, GRB2, GSK3B, HSP90AA1, LRRK2, PFAS, SFN, SRC, SRPK2, STAT1,
STAT3, TRIB3, VARS1, WASF1, YWHAB, YWHAE, YWHAG, YWHAH, YWHAQ, YWHAZ
